estradiol secretion
Gallus gallus, Gene Ontology annotations

The regulated release of estradiol into the circulatory system.

Identifier: GO:0035938
Synonyms: oestradiol secretion
Parent terms: is a organic hydroxy compound transport; is a steroid hormone secretion
Aspect: biological process
Evidence codes: IMP mutant phenotype

Genes annotated directly (1):
- FSHB (follicle stimulating hormone beta subunit): involved in, IMP (occurs in Sertoli cell) PMID:8930616
